cAMP-dependent protein kinase regulator activity
Nakaseomyces glabratus CBS 138, Gene Ontology annotations

Modulation of the activity of the enzyme cAMP-dependent protein kinase.

Identifier: GO:0008603
Synonyms: 3',5' cAMP-dependent protein kinase regulator activity; 3',5'-cAMP-dependent protein kinase regulator activity; adenosine 3',5'-cyclophosphate-dependent protein kinase regulator activity; cyclic AMP-dependent protein kinase regulator activity
Parent terms: is a protein kinase regulator activity
Aspect: molecular function
Evidence codes: IEA electronic annotation

Genes annotated directly (1):
- BCY1 (cAMP-dependent protein kinase regulatory subunit BCY1): enables, IEA
